Gene set: features
Species: Homo sapiens
Database: Harmonizome dataset GeneRIF Biological Term Annotations
Set type: biological term
Association: gene-biological term associations from literature-supported statements describing functions of genes
Measurement: association by literature curation

Genes (1087):
ABCA1, ABCB1, ABCC5, ABCC9, ABCG2, ABHD5, ABL1, ACAN, ACD, ACE2, ACKR1, ACP1, ACP3, ACTA1, ACTA2, ACVR1, ACVRL1, ACY1, ADAM17, ADAM33, ADAMTS13, ADIPOQ, ADORA2A, AFF2, AFP,
AGER, AGPS, AGTR1, AGXT, AHSG, AICDA, AIM2, AIP, AKAP10, AKT1, AKT2, ALB, ALG8, ALK, ALKBH2, ALKBH3, ALMS1, ALOX12B, ALOXE3, ALPP, ALS2, AMACR, AMPD2, ANGPT2, ANGPTL4,
ANKH, ANKRD11, ANOS1, ANPEP, ANXA10, AOC3, AP4M1, APC, APLN, APOA1, APOC1, APOE, APP, APTX, AQP4, AR, ARHGEF1, ARID1A, ARMS2, ARSA, ARX, ASCL1, ASIC3, ASIC5, ASNS,
ASPM, ASXL1, ATF1, ATF3, ATG5, ATP13A2, ATP1A2, ATP1A3, ATP2A2, ATP2C1, ATP8B1, ATR, ATRIP, ATRX, ATXN2, ATXN3, ATXN8OS, AVPR1B, AXL, B2M, BACE1, BAG1, BBS1, BBS2, BCAM,
BCHE, BCL11A, BCL2, BCL6, BCOR, BCR, BDNF, BEST1, BICD2, BIRC5, BIRC7, BMI1, BMP2, BMP3, BOLA3, BPNT2, BRAF, BRCA1, BRCA2, BRD2, BSCL2, BSG, BST1, BST2, C1QTNF5,
C3, C5AR1, C9orf72, CA2, CA9, CACNA1E, CADM1, CAPN10, CAPN3, CASP1, CASP3, CASP7, CASP9, CAV1, CBFB, CCDC88A, CCHCR1, CCL11, CCL2, CCL21, CCL24, CCL26, CCN1, CCN2, CCN4,
CCNB1, CCNB3, CCND1, CCND2, CCNE1, CCR6, CD19, CD1B, CD207, CD209, CD24, CD247, CD276, CD28, CD2AP, CD34, CD36, CD38, CD3D, CD3E, CD3G, CD40, CD44, CD80, CDC73,
CDCP1, CDH1, CDH17, CDK4, CDK5, CDK6, CDK8, CDKAL1, CDKL5, CDKN1A, CDKN1B, CDKN1C, CDKN2A, CDX2, CEACAM3, CEBPA, CELF1, CENPE, CETN2, CFH, CFLAR, CFTR, CHD7, CHD8, CHGA,
CHRM1, CHRNA4, CHST6, CIC, CLCN1, CLDN4, CLN3, CLRN1, CLU, CNP, CNR1, CNR2, COL1A1, COL25A1, COL27A1, COL2A1, COL3A1, COL4A1, COL4A5, COL4A6, COL6A2, COMMD1, COMT, COX15, COX17,
CP, CPA4, CPLANE1, CPOX, CREB1, CRH, CRHR1, CRP, CRTC1, CRTC3, CRYAA, CRYAB, CRYGD, CRYGS, CTLA4, CTNNB1, CTSC, CTSD, CTSG, CTSK, CTTN, CXCL10, CXCL13, CXCL8, CXCR1,
CXCR2, CXCR4, CXCR5, CYB561, CYBA, CYCS, CYP11A1, CYP17A1, CYP27A1, CYP2D6, CYP2E1, CYP2J2, CYP4F3, CYP7B1, DAB2IP, DCLRE1C, DCTN1, DDAH2, DDC, DDIT3, DEK, DES, DGUOK, DHCR7, DHODH,
DIABLO, DICER1, DIO2, DISC1, DISP1, DLC1, DLK1, DLX3, DNM1, DNM2, DNMT3A, DOCK1, DOCK8, DOP1B, DPAGT1, DPP10, DPP4, DRD1, DRD2, DRD3, DST, DUSP6, DUX4L1, DYSF, E2F3,
EBF1, EDN1, EDNRA, EFEMP1, EFTUD2, EGF, EGFR, EIF2AK3, EIF2B4, EIF4E, EIF4G1, ELANE, ELAVL1, EME1, ENG, ENPP7, EPAS1, ERAP1, ERBB2, ERCC2, ERG, ERVW-1, ESR1, ESR2, ESRRG,
ETV6, EWSR1, EYA1, EZH2, EZR, F11, F12, F2, F3, F9, FA2H, FABP5, FABP7, FADD, FAP, FAS, FBN1, FBXO7, FCAR, FCGR2B, FCRL4, FDFT1, FGA, FGB, FGF2,
FGF21, FGF3, FGF8, FGFR1, FGFR3, FGG, FHIT, FHL1, FIP1L1, FKBP4, FKBP5, FKBP8, FKTN, FLG, FLT3, FMR1, FN1, FOSL1, FOSL2, FOXC1, FOXG1, FOXO3, FOXP3, FRG1, FSCN2,
FSHR, FUBP1, FUS, FZD4, FZD6, G6PC3, G6PD, GABRG3, GABRR1, GAD1, GAD2, GADD45A, GAN, GAR1, GAS6, GATA1, GATA3, GBA1, GCH1, GCK, GCM1, GEM, GEMIN5, GH1, GHR,
GHRL, GHRLOS, GJA1, GJB1, GJB2, GJB6, GJC2, GLI2, GLUL, GNA13, GNA15, GNAS, GNE, GNRHR, GP1BA, GPC3, GPER1, GPRASP1, GRN, GSK3B, GSN, GSTA1, GSTM1, GSTP1, GSTT1,
GUCY2D, GZMK, H19, H2AX, H2AZ1, HAO1, HARS1, HBA2, HBB, HBEGF, HCK, HDAC4, HES1, HESX1, HFE, HIF1A, HIKESHI, HINT1, HK2, HLA-A, HLA-B, HLA-C, HLA-DQB1, HLA-DRA, HLA-DRB1,
HLA-E, HLF, HMGB1, HMGCR, HMOX1, HNF1A, HNF1B, HNF4A, HOXA7, HOXB13, HOXD3, HP, HPRT1, HRAS, HSD11B1, HSD11B2, HSD17B2, HSD17B3, HSPA4, HSPB1, HSPD1, HTRA1, HTT, HUS1, HYAL1,
ID2, IDE, IDH1, IDO1, IFNG, IFNL1, IFNL2, IFNL3, IGF1, IGF1R, IGF2, IGF2R, IGFBP2, IGFBP7, IGH, IGHE, IKBKG, IKZF1, IL10, IL17A, IL17F, IL1A, IL1B, IL1RN, IL21,
IL22, IL23R, IL6, IL7, ING1, INVS, IRF1, IRF6, IRGM, IRS1, IRS2, ITGA3, ITGA6, ITGAE, ITGAM, ITGB2, ITGB3, ITLN1, JAG1, JAK2, JAK3, JAZF1, KAT6B, KCNH2, KCNJ11,
KCNJ2, KCNQ1OT1, KDR, KEAP1, KIF11, KIT, KITLG, KLF4, KLF6, KLK11, KLK6, KMO, KMT2A, KRAS, KRT19, KRT5, KRT7, L1CAM, LAMC2, LDHA, LDLRAP1, LEP, LEPR, LETM1, LETMD1,
LGALS1, LGALS3, LGI1, LHX2, LHX3, LIF, LMNA, LMO2, LMX1B, LOC643387, LOXL1, LPAR6, LRP1, LRP5, LRRK2, LTA, LTBP2, LUZP4, LY96, MACROH2A1, MAL, MAML2, MAN1B1, MAP1LC3A, MAP2K2,
MAP3K20, MAP4, MAPK1, MAPK14, MAPK3, MAPT, MBD1, MBD5, MBNL2, MC1R, MC4R, MCCC1, MDK, MDM2, MECP2, MEFV, MEG3, MEN1, MET, MFSD2A, MGMT, MIF, MIR101-1, MIR101-2, MIR126,
MIR143, MIR155, MIR15A, MIR181C, MIR182, MIR196A2, MIR203A, MIR21, MIR223, MIR29A, MIR32, MIR34A, MIR34B, MIR34C, MIR497, MIR499A, MIR92A2, MIR93, MKI67, MLF1, MLH1, MME, MMP1, MMP14, MMP2,
MMP3, MMP8, MMP9, MN1, MOG, MPO, MPV17, MPZ, MPZL1, MSH2, MSLN, MST1R, MSX2, MT-ND3, MT-ND5, MT-TA, MT-TK, MTHFR, MTOR, MUC1, MUC16, MUC2, MUC5AC, MUC6, MUS81,
MUTYH, MYBPC3, MYC, MYCL, MYCN, MYD88, MYH11, MYH7, MYOD1, MYP13, NANOG, NANOS2, NBN, NCALD, NCOA2, NDRG1, NEIL1, NES, NEUROD6, NEWENTRY, NEXMIF, NF1, NF2, NFE2L2, NFIA,
NFIB, NFIX, NFKB1, NHS, NKAIN2, NKX2-1, NKX2-5, NLRC5, NLRP3, NLRP7, NME1, NOD2, NOS1, NOS3, NOTCH1, NOTCH2, NOTCH3, NOTCH4, NOX4, NPFFR2, NPM1, NPPB, NPY, NR0B1, NR2C2,
NR5A1, NRAS, NSD1, NSUN2, NTRK2, NUB1, NUMA1, OAZ2, ODC1, OGG1, OLIG2, OSTM1, OTX2, P2RX7, PABPN1, PACRG, PAK3, PANK2, PARD3, PARK7, PARP1, PATL1, PAWR, PAX2, PAX5,
PAX6, PCA3, PCBD1, PCDH19, PCM1, PCNA, PCNT, PCOLCE, PDE4D, PDGFRA, PDGFRB, PDX1, PEA15, PEBP1, PEPD, PER3, PF4, PGR, PGRMC1, PHB1, PHF1, PHF20, PHF6, PIK3CA, PIM1,
PINK1, PIP, PITX1, PITX2, PKP1, PLA1A, PLA2G10, PLA2G2A, PLA2G3, PLA2G6, PLAUR, PLIN1, PLK4, PLP1, PML, PNP, PNPLA3, PNPLA6, POLG, POLI, POLK, POLR3A, POLR3B, POMC, PON1,
POT1, POU2F1, POU5F1, PPARD, PPARG, PRDX4, PRKN, PRL, PRNP, PRODH, PROM1, PRPF31, PRPS1, PRRG4, PRRX1, PRSS1, PSEN1, PTEN, PTGS1, PTGS2, PTH, PTN, PTP4A3, PTPN1, PTPN11,
PTPN14, PTX3, PXN, PYCR1, RAB27B, RAB39B, RAC1, RAD1, RAD50, RAD9A, RAI1, RAP1A, RARA, RASSF1, RAVER1, RB1, RBM5, RBM6, RBP4, RBP5, RDX, RELA, RELN, RET, RETN,
REV1, RFXANK, RHCE, RHD, RIN2, RING1, RIOX2, RLBP1, RMRP, RNASEL, RNASET2, RNF135, ROS1, RP1L1, RP2, RPE65, RPS6KA6, RPTOR, RSF1, RUNX1, RUNX1T1, RUVBL1, RUVBL2, RYR1, S100A12,
SALL1, SALL4, SATB1, SATB2, SCARB2, SCN1A, SCN2A, SCN3A, SCN4A, SCN5A, SCN9A, SCNN1D, SCO2, SELE, SELL, SERPINA1, SERPINA10, SERPINA2, SERPINC1, SERPINE1, SERPING1, SETX, SFTPB, SHBG, SHOX,
SIL1, SIM1, SIRT1, SIX1, SIX3, SIX6, SKP2, SLC11A1, SLC12A6, SLC15A1, SLC15A2, SLC16A2, SLC25A20, SLC28A3, SLC2A1, SLC2A10, SLC34A3, SLC38A2, SLC39A13, SLC4A4, SLC6A3, SLC6A4, SLC7A9, SLC8A3, SLCO1B1,
SLCO1B3, SLIT2, SLITRK1, SMAD2, SMAD4, SMAD7, SMARCB1, SMC1A, SMN1, SMN2, SNAI1, SNAI2, SNCA, SNCB, SNCG, SNRNP70, SOAT1, SOAT2, SOCS1, SOD1, SOS1, SOX11, SOX2, SOX4, SOX5,
SOX9, SP1, SP3, SPAST, SPDEF, SPG38, SPG7, SPINK1, SPP1, SPRED1, SPRED2, SPRTN, SPTBN2, SRC, SRD5A2, SREBF1, SRF, SS18, SSX1, STAT3, STAT6, STEAP1B, STING1, STK11, STK39,
STXBP1, SUMO4, SUOX, SURF1, SUZ12, SYK, TAB2, TAPBP, TARDBP, TBC1D7, TBX1, TBX2, TBX20, TCF7L2, TERC, TERT, TET1, TET2, TFAM, TFE3, TFEB, TFF2, TFF3, TFPI, TFRC,
TG, TGFB1, TGFB2, TGFB3, TGFBI, TGFBR2, TGIF1, TGM2, TH, THBD, TIMP1, TIMP2, TIMP3, TLN1, TLR3, TLR4, TLR8, TM4SF5, TMPRSS2, TMPRSS6, TMX4, TNF, TNFRSF11B, TNFRSF1A, TNFRSF1B,
TNFRSF4, TNFRSF6B, TNFRSF8, TNFSF10, TNFSF11, TNFSF13B, TNFSF14, TNFSF4, TNRC6A, TOP1, TP53, TP63, TPM3, TPO, TPP1, TPP2, TPSAB1, TRAF2, TRIM21, TROAP, TRPS1, TRPV1, TRRAP, TSC1, TSC2,
TSHR, TSPEAR, TSPY1, TTN, TTPA, TTR, TUBB3, TWIST1, TWIST2, TWNK, TYMS, TYR, TYRO3, UBA5, UBE3A, UBR1, UCHL1, UCN, UCP1, UGT1A1, USB1, USP16, USP2, USP22, USP6,
VCAN, VCP, VDR, VEGFA, VEGFB, VEGFC, VHL, VRK1, VSX1, VWF, WASF1, WASF2, WASF3, WFS1, WIPF1, WNT10A, WNT4, WNT5A, WRN, WSB2, WT1, WWTR1, XCR1, XPO5, XRCC1,
XRCC3, XRCC4, XRCC5, XRCC6, YY1AP1, ZAP70, ZEB1, ZEB2, ZFHX3, ZFP57, ZHX1, ZNF804A
